Organism: Homo sapiens
Source: GenCC gene-disease validity submissions

Genes (4):
- ERCC3 (ERCC excision repair 3, TFIIH core complex helicase subunit): supportive (autosomal recessive, Orphanet) PMID:20301571
- ERCC5 (ERCC excision repair 5, endonuclease): supportive (autosomal recessive, Orphanet) PMID:20301571
- ERCC2 (ERCC excision repair 2, TFIIH core complex helicase subunit): supportive (autosomal recessive, Orphanet) PMID:20301571
- ERCC4 (ERCC excision repair 4, endonuclease catalytic subunit): supportive (autosomal recessive, Orphanet) PMID:20301571

Disease: xeroderma pigmentosum-Cockayne syndrome complex
Identifier: MONDO:0016354
